# aplasia/hypoplasia of the uterus

Organism: Homo sapiens
Source: Harmonizome dataset HPO Gene-Disease Associations
Set type: phenotype
Association: gene-phenotype associations by mapping disease genes to disease phenotypes
Measurement: association by data aggregation

Absence or developmental hypoplasia of the uterus. (Human Phenotype Ontology, HP_0008684)

Genes (13):
B3GLCT HNF1B WNT4 RBM8A CLPP DHH WNT7A STRA6 BMPR1B IRF6 HCCS CYP11B1 DCAF17

Link: http://compbio.charite.de/hpoweb/showterm?id=HP:0008684
